microRNA set: secretion (GO:0046903)
Species: Mus musculus
Database: miEAA, GO Annotations indirect mature

microRNAs (17):
mmu-let-7b-5p, mmu-miR-10a-5p, mmu-miR-10b-5p, mmu-miR-1195, mmu-miR-1199-5p, mmu-miR-181a-5p, mmu-miR-1896, mmu-miR-1955-5p, mmu-miR-19b-3p, mmu-miR-301b-3p, mmu-miR-3082-5p, mmu-miR-3089-5p, mmu-miR-3090-3p, mmu-miR-3099-3p, mmu-miR-339-5p, mmu-miR-706, mmu-miR-759
